immunodeficiency 59
Caenorhabditis elegans, Alliance of Genome Resources disease annotations

A B cell and dendritic cell deficiency characterized by granulocytopenia, B-cell and dentritic cell deficiency, recurrent septic infections of the respiratory tract, skin, and mucous membranes, and stress-induced hypoglycemia that has material basis in homozygous or compound heterozygous mutation in the HYOU1 gene on chromosome 11q23.3.

Identifier: DOID:0111974
Synonyms: granulocytopenia with immunoglobin abnormality; granulocytopenia with immunoglobulin abnormality; HYOU1-RELATED CONDITION; IMD59; immunodeficiency 59 and hypoglycemia
Parent terms: is a autosomal recessive disease; is a B cell and dendritic cell deficiency; is a agranulocytosis; is a agammaglobulinemia
Evidence codes: IEA electronic annotation

Associated genes (2):
- T14G8.3 (Hypoxia up-regulated protein 1): implicated via orthology, IEA based on HYOU1 (Hsa)
- T24H7.2 (Hypoxia up-regulated protein 1): implicated via orthology, IEA based on HYOU1 (Hsa)
